ABC-type azole transporter activity
Aspergillus nidulans FGSC A4, Gene Ontology annotations

Enables the transfer of azoles, heterocyclic compound found in many biologically important substances, from one side of a membrane to the other according to the reaction: ATP + H2O + azole(in) = ADP + phosphate + azole(out).

Identifier: GO:0140394
Synonyms: azole ABC transporter activity
Parent terms: is a ABC-type transporter activity; is a azole transmembrane transporter activity
Aspect: molecular function
Evidence codes: IEA electronic annotation

Genes annotated directly: enables, IEA (16):
ANIA_00771, ANIA_01174, ANIA_03247, ANIA_03329, ANIA_03608, ANIA_03952, ANIA_04749, ANIA_08344, ANIA_08813, ANIA_08892, ANIA_09344, ANIA_10949, atrA, atrB, atrD, atrF
